microRNA set: MYLK
Species: Homo sapiens
Database: miEAA, miRTarBase mature

microRNAs (32):
- hsa-miR-146b-5p
- hsa-miR-513b-3p
- hsa-miR-5190
- hsa-miR-4717-3p
- hsa-miR-1301-3p
- hsa-miR-136-3p
- hsa-miR-589-5p
- hsa-miR-7-5p
- hsa-miR-3682-3p
- hsa-miR-587
- hsa-miR-200c-3p
- hsa-miR-4276
- hsa-miR-4251
- hsa-miR-1272
- hsa-miR-5047
- hsa-miR-9-5p
- hsa-miR-7156-3p
- hsa-miR-4684-3p
- hsa-miR-8063
- hsa-miR-18a-5p
- hsa-miR-193b-3p
- hsa-miR-155-5p
- hsa-miR-146a-5p
- hsa-miR-5094
- hsa-miR-4328
- hsa-miR-4252
- hsa-miR-6077
- hsa-miR-7153-5p
- hsa-miR-490-5p
- hsa-miR-4691-3p
- hsa-miR-181a-2-3p
- hsa-miR-5581-3p
